Organism: Homo sapiens
Source: Enrichr library GeDiPNet 2023
Set type: genes associated with a disease
Resource: http://gedipnet.bicnirrh.res.in/

Genes (17):
ADAMTSL2, FBN1, HERC2, LTBP3, MAGEL2, MKRN3, MKRN3-AS1, NDN, NPAP1, PWAR1, PWRN1, SMAD2, SNHG14, SNORD115-1, SNORD116-1, SNRPN, TGFB1

Gene list: Acromicric Dysplasia
